# PMC8724844-bt-30-1-98-supple2.xlsx-Hallmark pathways-FOSL2 FOSL2

Organism: Homo sapiens
Source: Enrichr library Rummagene transcription factors
Set type: gene sets mined from supplementary tables of open-access papers
Resource: https://rummagene.com/

Genes (40):
CCL5, ENO3, SLC7A1, MAP3K7, RAP2B, ZBTB16, HNRNPA1, IMPDH2, BHLHE40, TF, TGFA, CD63, BATF2, SPEG, OPN3, MGAT1, TTK, APP, PAOX, UBE2S, NPM1, SHROOM1, KCNK15, ABL1, NOCT,
CRABP2, ACTR3, EPOR, PLG, MEST, H1-0, PLAT, GP1BA, SIT1, HNRNPA1L2, RMDN3, TIMM17A, NBN, PLXNB2, HNRNPA1L3

Study: PMC8724844
